# protein monoubiquitination

Organism: Rattus norvegicus
Source: Gene Ontology annotations
Aspect: biological process
Evidence codes: IBA biological aspect of ancestor; IEA electronic annotation; IMP mutant phenotype; ISO sequence orthology; ISS sequence or structural similarity

Addition of a single ubiquitin group to a protein.

Genes annotated directly (9):
- Ube3d (ubiquitin protein ligase E3D): involved in, IBA; ISO
- Nedd4l (NEDD4 like E3 ubiquitin protein ligase): involved in, IMP PMID:21332718
- Rbx1 (ring-box 1): acts upstream of or within, ISO | involved in, IEA; ISO
- Toporsl (topoisomerase I binding, arginine/serine-rich like): involved in, IBA
- Klhl22 (kelch-like family member 22): involved in, IEA; ISS; ISO
- Rnf220 (ring finger protein 220): acts upstream of or within, ISO | involved in, IEA
- Cbl (Cbl proto-oncogene): involved in, IMP PMID:22706924
- Fancl (FA complementation group L): involved in, IBA; IEA; ISO
- Rad18 (RAD18 E3 ubiquitin protein ligase): involved in, IEA

Genes annotated directly: acts upstream of or within, ISO (6):
- Cul1 (cullin 1)
- Ube4b (ubiquitination factor E4B)
- Fbxl2 (F-box and leucine-rich repeat protein 2)
- Skp1 (S-phase kinase-associated protein 1)
- Zc4h2 (zinc finger C4H2-type containing)
- Nedd4 (NEDD4 E3 ubiquitin protein ligase)

Genes annotated directly: involved in, ISO (14):
Marchf7, Mgrn1, Msl2, Rnf126, Trim37, Trim41, Trim63, Ube2d3, Ube2e1, Ube2e2, Ube2e3, Ube2n, Ube2r2, Zfp598

Genes annotated directly: involved in, ISS; ISO (4):
- Huwe1 (HECT, UBA and WWE domain containing E3 ubiquitin protein ligase 1)
- Kbtbd8 (kelch repeat and BTB domain containing 8)
- Klhl12 (kelch-like family member 12)
- Rnf152 (ring finger protein 152)

Genes annotated directly: involved in, IEA; ISO (12):
- Dtl (denticleless E3 ubiquitin protein ligase adapter)
- Itch (itchy E3 ubiquitin protein ligase)
- Neurl1 (neuralized E3 ubiquitin protein ligase 1)
- Obi1 (ORC ubiquitin ligase 1)
- Pex2 (peroxisomal biogenesis factor 2)
- Stub1 (STIP1 homology and U-box containing protein 1)
- Topors (TOP1 binding arginine/serine rich protein, E3 ubiquitin ligase)
- Trim21 (tripartite motif-containing 21)
- Trim25 (tripartite motif-containing 25)
- Trim56 (tripartite motif containing 56)
- Ube2o (ubiquitin-conjugating enzyme E2O)
- Ube2t (ubiquitin-conjugating enzyme E2T)

Genes annotated directly: involved in, ISS; IEA; ISO (4):
Cul3, Prkn, Rnf10, Ube2w

Identifier: GO:0006513
Synonyms: protein monoubiquitinylation; protein monoubiquitylation
Parent terms: is a protein ubiquitination
